Relations of Homo sapiens NUTM1 in MSigDB transcription factor motif sets, through Pathway Commons

NUTM1 has its expression controlled by MAZ.